Set: PMC7568652 F3
Species: Homo sapiens
Database: Enrichr library PFOCR Pathways 2023
Study: PMC7568652
Set type: genes read from a pathway figure of a published paper
Resource: https://pfocr.wikipathways.org/

Genes (10):
- TRAF6 (TNF receptor associated factor 6)
- ATF1-PS
- CD40 (CD40 molecule)
- NLK (nemo like kinase)
- TANK (TRAF family member associated NFKB activator)
- TRAF1 (TNF receptor associated factor 1)
- TRAF3 (TNF receptor associated factor 3)
- TRAF5 (TNF receptor associated factor 5)
- AK1 (adenylate kinase 1)
- ATF1 (activating transcription factor 1)
